# Inositol Metabolism

Organism: Mus musculus
Source: PathWhiz, Enrichment Map gene sets
Note: members projected from human orthologs

Genes (12):
- Becn1 (beclin 1, autophagy related)
- Bpnt2 (3'(2'), 5'-bisphosphate nucleotidase 2)
- Cct3 (chaperonin containing TCP1 subunit 3)
- Impa1 (inositol (myo)-1(or 4)-monophosphatase 1)
- Ipmk (inositol polyphosphate multikinase)
- Isyna1 (myo-inositol 1-phosphate synthase A1)
- Pik3c3 (phosphatidylinositol 3-kinase catalytic subunit type 3)
- Pik3ca (phosphatidylinositol-4,5-bisphosphate 3-kinase catalytic subunit alpha)
- Plcb4 (phospholipase C, beta 4)
- Ptpmt1 (protein tyrosine phosphatase, mitochondrial 1)
- Synj1 (synaptojanin 1)
- Vac14 (Vac14 homolog (S. cerevisiae))

Identifier: PW088478
